GO term: septin ring assembly
Species: Saccharomyces cerevisiae S288C
Database: Gene Ontology annotations
Description: The aggregation, arrangement and bonding together of septins and associated proteins to form an organized structure resembling a ring at the cell cortex.
Identifier: GO:0000921
Parent terms: is a septin ring organization; is a protein-containing complex assembly; is a membraneless organelle assembly
Aspect: biological process
Evidence codes: IBA biological aspect of ancestor; IDA direct assay; IEA electronic annotation; IGI genetic interaction; IMP mutant phenotype; NAS non-traceable author statement

Genes annotated directly (18):
- ASR1 (ubiquitin-protein ligase ASR1): involved in, IMP PMID:25646695
- BNI5 (Bni5p): involved in, NAS PMID:12058072; IMP PMID:12215547
- CBF2 (Cbf2p): involved in, IMP PMID:16330709
- CDC10 (septin CDC10): involved in, NAS PMID:12058072; IMP PMID:14993234; IEA
- CDC11 (septin CDC11): involved in, NAS PMID:12058072
- CDC12 (septin CDC12): involved in, NAS PMID:12058072; IDA PMID:12636916; IMP PMID:14993234
- CDC3 (septin CDC3): involved in, NAS PMID:12058072; IMP PMID:15282341
- CEP3 (Cep3p): involved in, IMP PMID:16330709
- CTF13 (Ctf13p): involved in, IMP PMID:16330709
- DMA1 (ubiquitin-conjugating protein DMA1): involved in, IGI with DMA2 PMID:15146058; IGI with CLA4 PMID:15146058; IGI with DMA2 PMID:22570619; IGI with CLA4 PMID:22570619; 2 more
- DMA2 (ubiquitin-conjugating protein DMA2): involved in, IGI with DMA1 PMID:15146058; IGI with CLA4 PMID:15146058; IGI with DMA1 PMID:22570619; IGI with CLA4 PMID:22570619; 2 more
- ELM1 (serine/threonine protein kinase ELM1): involved in, IMP PMID:10725226
- GIN4 (protein kinase GIN4): involved in, NAS PMID:12058072; IMP PMID:9813093; IEA
- ICE2 (Ice2p): involved in, IGI with SCS2 PMID:17984322; IMP PMID:17984322
- KCC4 (serine/threonine protein kinase): involved in, IMP PMID:9925642; IEA
- NAP1 (histone chaperone NAP1): involved in, NAS PMID:12058072
- SHS1 (septin SHS1): involved in, NAS PMID:12058072; IGI with CDC10 PMID:17603111
- SKP1 (SCF ubiquitin ligase subunit SKP1): involved in, IMP PMID:16330709

Complexes and other annotated entities (1):
- Gin4 serine/threonine kinase complex: involved in, NAS PMID:12058072
